microRNA set: receptor guanylyl cyclase signaling pathway (GO:0007168)
Species: Homo sapiens
Database: miEAA, GO Annotations indirect mature

microRNAs (134):
hsa-miR-1228-3p hsa-miR-1228-5p hsa-miR-1229-5p hsa-miR-124-3p hsa-miR-1247-3p hsa-miR-1271-3p hsa-miR-1273h-5p hsa-miR-1276 hsa-miR-1292-3p hsa-miR-1303 hsa-miR-1343-3p hsa-miR-136-5p hsa-miR-143-3p hsa-miR-149-3p hsa-miR-1827 hsa-miR-193b-3p hsa-miR-193b-5p hsa-miR-197-5p hsa-miR-1976 hsa-miR-203a-3p hsa-miR-30b-3p hsa-miR-30c-1-3p hsa-miR-30c-2-3p hsa-miR-3116 hsa-miR-3122
hsa-miR-3132 hsa-miR-3148 hsa-miR-3149 hsa-miR-320a-3p hsa-miR-342-5p hsa-miR-3663-5p hsa-miR-3689a-3p hsa-miR-3689b-3p hsa-miR-3689c hsa-miR-3689d hsa-miR-375-3p hsa-miR-383-3p hsa-miR-3913-5p hsa-miR-3929 hsa-miR-411-5p hsa-miR-4311 hsa-miR-4327 hsa-miR-4478 hsa-miR-4495 hsa-miR-449b-3p hsa-miR-450a-1-3p hsa-miR-4537 hsa-miR-455-3p hsa-miR-4633-3p hsa-miR-4649-3p
hsa-miR-4651 hsa-miR-4664-5p hsa-miR-4683 hsa-miR-4701-5p hsa-miR-4708-5p hsa-miR-4722-3p hsa-miR-4722-5p hsa-miR-4728-5p hsa-miR-4735-5p hsa-miR-4770 hsa-miR-4775 hsa-miR-4794 hsa-miR-483-3p hsa-miR-483-5p hsa-miR-485-5p hsa-miR-501-5p hsa-miR-515-5p hsa-miR-5186 hsa-miR-519e-5p hsa-miR-541-5p hsa-miR-548e-5p hsa-miR-550a-3-5p hsa-miR-550a-5p hsa-miR-5571-5p hsa-miR-5680
hsa-miR-5692a hsa-miR-583 hsa-miR-590-3p hsa-miR-6072 hsa-miR-608 hsa-miR-6088 hsa-miR-6131 hsa-miR-6134 hsa-miR-629-3p hsa-miR-6499-3p hsa-miR-6500-5p hsa-miR-6513-5p hsa-miR-6516-5p hsa-miR-660-3p hsa-miR-661 hsa-miR-664a-5p hsa-miR-665 hsa-miR-6727-3p hsa-miR-6737-5p hsa-miR-6742-3p hsa-miR-6746-5p hsa-miR-6747-3p hsa-miR-6747-5p hsa-miR-6765-3p hsa-miR-6771-5p
hsa-miR-6779-5p hsa-miR-6780a-5p hsa-miR-6783-3p hsa-miR-6785-5p hsa-miR-6788-5p hsa-miR-6791-3p hsa-miR-6799-5p hsa-miR-6802-3p hsa-miR-6807-5p hsa-miR-6808-5p hsa-miR-6812-5p hsa-miR-6819-5p hsa-miR-6829-3p hsa-miR-6832-5p hsa-miR-6840-3p hsa-miR-6851-5p hsa-miR-6852-5p hsa-miR-6861-5p hsa-miR-6874-5p hsa-miR-6880-5p hsa-miR-6883-5p hsa-miR-6884-5p hsa-miR-6890-5p hsa-miR-6891-3p hsa-miR-6893-5p
hsa-miR-7106-5p hsa-miR-7160-5p hsa-miR-7846-3p hsa-miR-7977 hsa-miR-8070 hsa-miR-887-5p hsa-miR-939-3p hsa-miR-940 hsa-miR-944
